negative regulation of myoblast proliferation
Macaca mulatta, Gene Ontology annotations

Any process that stops, prevents or reduces the frequency, rate or extent of myoblast proliferation.

Identifier: GO:2000818
Parent terms: is a negative regulation of cell population proliferation; is a regulation of myoblast proliferation
Regulates: negatively regulates myoblast proliferation
Aspect: biological process
Evidence codes: ISS sequence or structural similarity

Genes annotated directly (1):
- MSTN (myostatin): involved in, ISS
